Organism: Xenopus tropicalis
Source: Gene Ontology annotations
Aspect: molecular function
Evidence codes: IBA biological aspect of ancestor; IEA electronic annotation

Genes annotated directly (1):
- tirap: enables, IEA; IBA

Genes annotated directly: enables, IBA (4):
LOC100491693, LOC100495326, tlr1, tlr6

GO term: Toll-like receptor 2 binding
Binding to a Toll-like 2 protein, a pattern recognition receptor that binds microbial pattern motifs to initiate an innate immune response.
Identifier: GO:0035663
Synonyms: TLR2 binding
Parent terms: is a Toll-like receptor binding
